# 3-Methylglutaconic Aciduria Type III

Organism: Mus musculus
Source: SMPDB, Enrichment Map gene sets
Note: members projected from human orthologs

Genes (28):
- Abat (4-aminobutyrate aminotransferase)
- Acaa2 (acetyl-CoA acyltransferase 2)
- Acad8 (acyl-Coenzyme A dehydrogenase family, member 8)
- Acadm (acyl-Coenzyme A dehydrogenase, medium chain)
- Acads (acyl-Coenzyme A dehydrogenase, short chain)
- Acadsb (acyl-Coenzyme A dehydrogenase, short/branched chain)
- Acat1 (acetyl-Coenzyme A acetyltransferase 1)
- Aldh2 (aldehyde dehydrogenase 2, mitochondrial)
- Aldh6a1 (aldehyde dehydrogenase family 6, subfamily A1)
- Aox1 (aldehyde oxidase 1)
- Auh (AU RNA binding protein/enoyl-coenzyme A hydratase)
- Bcat1 (branched chain aminotransferase 1, cytosolic)
- Bckdha (branched chain ketoacid dehydrogenase E1, alpha polypeptide)
- Bckdhb (branched chain ketoacid dehydrogenase E1, beta polypeptide)
- Dbt (dihydrolipoamide branched chain transacylase E2)
- Dld (dihydrolipoamide dehydrogenase)
- Echs1 (enoyl Coenzyme A hydratase, short chain, 1, mitochondrial)
- Hibadh (3-hydroxyisobutyrate dehydrogenase)
- Hibch (3-hydroxyisobutyryl-Coenzyme A hydrolase)
- Hmgcl (3-hydroxy-3-methylglutaryl-Coenzyme A lyase)
- Hmgcs2 (3-hydroxy-3-methylglutaryl-Coenzyme A synthase 2)
- Hsd17b10 (hydroxysteroid (17-beta) dehydrogenase 10)
- Ivd (isovaleryl coenzyme A dehydrogenase)
- Mccc1 (methylcrotonoyl-Coenzyme A carboxylase 1 (alpha))
- Mccc2 (methylcrotonoyl-Coenzyme A carboxylase 2 (beta))
- Oxct1 (3-oxoacid CoA transferase 1)
- Pcca (propionyl-Coenzyme A carboxylase, alpha polypeptide)
- Pccb (propionyl Coenzyme A carboxylase, beta polypeptide)

Identifier: SMP0000140
